# generation of neurons

Organism: Caenorhabditis elegans
Source: Gene Ontology annotations
Aspect: biological process
Evidence codes: IBA biological aspect of ancestor; IEA electronic annotation

The process in which nerve cells are generated. This includes the production of neuroblasts and their differentiation into neurons.

Genes annotated directly (1):
- magu-2 (MAGUK p55 subfamily member 5): involved in, IBA

Genes annotated directly: involved in, IEA (9):
- cwn-2 (Protein Wnt-2)
- dsh-1 (DiSHevelled related)
- dsh-2 (DiSHevelled related)
- egl-20 (Protein Wnt)
- hlh-14 (Helix-loop-helix protein 14)
- hlh-3 (Helix-loop-helix protein 3)
- mig-5 (Segment polarity protein dishevelled homolog mig-5)
- mom-2 (Protein mom-2)
- sem-4 (Spalt-like protein sem-4)

Further genes annotated to more specific terms (275):
unc-53, dgn-1, crml-1, dep-1, ceh-87, unc-6, lin-14, spas-1, unc-129, bub-1, sptf-3, ceh-5, ceh-9, cog-1, clec-38, manf-1, mec-3, smp-2, ceh-10, oig-1, enu-3.1, ceh-60, dlk-1, col-99, pak-1,
rac-2, wve-1, pix-1, mab-20, smp-1, unc-115, ZK616.65, mls-2, zfr-1, zig-4, sax-2, seu-1, sox-3, unc-44, ten-1, acs-4, ptrg-1, sax-1, syg-1, unc-30, lin-32, egl-44, nhr-229, C49H3.3, cdh-8,
wrk-1, tmem-107, ztf-6, rin-1, ceh-8, cebp-1, ttx-3, zig-11, nhr-111, abi-1, pmk-3, F20H11.4, ast-1, kal-1, ceh-16, lin-11, Y39A3A.4, unc-62, ceh-99, ceh-54, cnt-2, ceh-2, mup-2, sor-3, zig-3,
tax-4, Y71H2AM.12, lsy-2, bug-1, enu-3.5, clr-1, nmy-2, unc-130, fmi-1, dex-1, syg-2, Y47G6A.5, sem-2, unc-8, rig-6, tax-2, unc-2, unc-51, lsy-27, svh-1, unc-39, zag-1, pig-1, unc-55, ceh-100,
gex-3, pry-1, F54F2.7, lim-4, sptf-1, hlh-31, maph-1.1, mkk-4, mig-15, par-1, src-1, irx-1, ced-10, ref-1, klc-2, unc-40, smu-1, unc-104, lam-2, fax-1, mau-2, vab-8, hlh-34, mec-15, ceh-53,
bet-1, ncam-1, lim-7, egl-5, strd-1, plx-2, spon-1, cle-1, ham-1, unc-3, lin-23, ngn-1, efn-2, unc-4, ina-1, gex-2, pxn-2, cam-1, sut-6, nab-1, lim-6, pxf-1, sad-1, fkh-2, sox-2,
mab-23, cmk-1, mig-21, egl-13, svh-2, ceh-23, mel-11, mop-25.2, unc-70, unc-86, tbx-2, efn-3, acs-17, dyf-7, sop-2, cdh-1, mec-17, dmd-3, rhgf-1, rig-3, apl-1, lrk-1, mlk-1, hlh-32, Y105C5A.24,
ceh-36, vab-1, lep-2, smu-2, rack-1, lin-28, C33F10.8, catp-8, hlh-17, max-2, madd-2, tmem-132, ztf-11, egl-19, R06F6.8, grdn-1, enu-3.6, pag-3, cfi-1, nmgp-1, ceh-43, eor-1, die-1, let-23, T28F4.3,
egl-46, cdk-5, Y71G12B.31, cfz-2, lam-1, mig-10, zig-1, cdh-5, ceh-17, maph-1.3, ddr-1, unc-5, mig-2, par-4, ceh-45, pink-1, rpm-1, alr-1, hlh-2, dgn-2, mnr-1, ceh-37, scrt-1, ref-2, hmr-1,
gpn-1, ceh-12, fln-1, M04G7.2, cwn-1, axl-1, T07F12.4, ceh-40, unc-42, efn-4, lin-44, slt-1, C34F6.10, spat-3, enu-3.3, hch-1, dsc-1, cdka-1, unc-76, Y48G9A.9, fkh-9, sax-3, mig-32, Y46G5A.29, maph-1.2,
cdh-12, hlh-16, cnd-1, ptp-3, kpc-1, alfa-1, ceh-20, epi-1, ceh-14, che-1, atat-2, lin-18, ceh-31, unc-33, nid-1, enu-3.2, cdh-4, ddr-2, ceh-32, dma-1, mom-5, dhc-1, madd-4, nphp-4, ttx-1

Identifier: GO:0048699
Synonyms: neuron generation
Parent terms: is a neurogenesis
Child terms with annotated genes: neuron migration (39); neuroblast proliferation (14); neuroblast differentiation (8); neuron differentiation (260)
